Relations of Homo sapiens IGHA2 in curated interaction databases, through Pathway Commons

IGHA2 interacts with APCDD1 (IntAct) [PMID 28514442]; BRD3 (IntAct) [PMID 28514442]; CDK14 (IntAct) [PMID 17353931]; CDK2AP1 (IntAct) [PMID 17353931]; CIART (IntAct) [PMID 28514442]; DDX17 (IntAct) [PMID 28514442]; DDX31 (IntAct) [PMID 28514442]; DXO (IntAct) [PMID 28514442]; FRMD1 (IntAct) [PMID 28514442]; HBM (IntAct) [PMID 28514442]; ITPRID2 (IntAct) [PMID 28514442]; KIR2DS2 (IntAct) [PMID 28514442]; MUC5AC (IntAct) [PMID 27173435]; NMUR2 (IntAct) [PMID 28514442]; NPB (IntAct) [PMID 28514442]; NUAK1 (IntAct) [PMID 17353931]; PCK2 (IntAct) [PMID 28514442]; PLB1 (IntAct) [PMID 28514442]; RHOBTB1 (IntAct) [PMID 28514442]; SLC25A15 (IntAct) [PMID 28514442]; SNX27 (IntAct) [PMID 28514442]; TMEM237 (IntAct) [PMID 28514442]; TSGA13 (IntAct) [PMID 28514442]; UCP2 (IntAct) [PMID 28514442]; UQCRQ (IntAct) [PMID 28514442].
IGHA2 interacts with WDR6 (IntAct) [PMID 28514442]; ZNF491 (IntAct) [PMID 28514442].
IGHA2 is in a complex with IGKC (IntAct) [PMID 14681455, 20176268]; IGLC1 (IntAct) [PMID 14681455, 20176268]; IGLC2 (IntAct) [PMID 14681455, 20176268]; IGLC3 (IntAct) [PMID 14681455, 20176268]; IGLC6 (IntAct) [PMID 14681455, 20176268]; IGLC7 (IntAct) [PMID 14681455, 20176268].